Gene group: Cyclin dependent kinases (CDK)
Species: Homo sapiens
Database: HGNC gene groups
Description: Cyclin-dependent kinases (CDKs) are a family of protein kinases first discovered for their role in regulating the cell cycle. They are also involved in regulating transcription, mRNA processing, and the differentiation of nerve cells. They are present in all known eukaryotes, and their regulatory function in the cell cycle has been evolutionarily conserved. In fact, yeast cells can proliferate normally when their CDK gene has been replaced with the homologous human gene. CDKs are relatively small proteins, with molecular weights ranging from 34 to 40 kDa, and contain little more than the kinase domain. By definition, a CDK binds a regulatory protein called a cyclin. Without cyclin, CDK has little kinase activity; only the cyclin-CDK complex is an active kinase. CDKs phosphorylate their substrates on serines and threonines, so they are serine-threonine kinases. The consensus sequence for the phosphorylation site in the amino acid sequence of a CDK substrate is PX, where S/T* is the phosphorylated serine or threonine, P is proline, X is any amino acid, K is lysine, and R is arginine References: PMID:19884882.
Identifier: HGNC group 496
Parent terms: subgroup of CMGC kinase families

Members (21):
CDK17, CDK10, CDK5, CDK9, CDK4, CDK1, CDK3, CDK14, CDK20, CDK8, CDK16, CDK18, CDK2, CDK7, CDK13, CDK6, CDK11A, CDK11B, CDK15, CDK19, CDK12
